positive regulation of mucus secretion
Rattus norvegicus, Gene Ontology annotations

Any process that activates or increases the frequency, rate or extent of the regulated release of mucus from a cell or a tissue.

Identifier: GO:0070257
Synonyms: positive regulation of mucus production
Parent terms: is a positive regulation of secretion; is a positive regulation of multicellular organismal process; is a regulation of mucus secretion
Regulates: positively regulates mucus secretion
Aspect: biological process
Evidence codes: IDA direct assay; IEA electronic annotation; IMP mutant phenotype; ISO sequence orthology; ISS sequence or structural similarity

Genes annotated directly (6):
- Alox12b (arachidonate 12-lipoxygenase, 12R type): involved in, ISS; ISO
- Egfr (epidermal growth factor receptor): involved in, IMP PMID:29183867
- P2ry2 (purinergic receptor P2Y2): acts upstream of or within, ISO | involved in, IEA
- Ptger3 (prostaglandin E receptor 3): involved in, IDA PMID:11991626
- Ptger4 (prostaglandin E receptor 4): involved in, IDA PMID:11991626
- Sytl2 (synaptotagmin-like 2): involved in, ISO

Genes annotated directly: acts upstream of or within, ISO (6):
Adora3, Atg5, Atg7, Cyba, Map1lc3b, Prkce
